Organism: Homo sapiens
Source: Harmonizome dataset Klijn et al., Nat. Biotechnol., 2015 Cell Line Gene Expression Profiles
Set type: cell line
Association: gene-cell line associations by differential expression of gene across cell lines
Measurement: gene expression by RNA-seq

High expression (1638):
PTCHD3P1 RSL1D1 TRIM23 TWF1 ALG10 ZNF641 SETD9 LOC100506325 GSPT1 CERS5 ERCC8 GOPC MTPAP RBM7 SMIM15 ALG6 PIGV VMP1 SRP72 TMEM50A SMIM13 PNO1 SNX24 HDGFL3 TAF9
LARP4 HOMER1 BACH1 PPIL4 PFDN1 COQ10B XKR9 TMED5 SLC20A2 RSPRY1 SNX14 ANKRD31 SCAMP1 DIMT1 STYX PPAT HSPA13 AASDH QTMAN DNAI4 BIRC3 RAMAC ENTPD4 KLHL28 STARD3NL
MFAP3 ANO6 GTF2H2 GTF2H2C_2 BAG2 CLOCK NPEPPS MIR4761 KCNE2 YAF2 ALG10B CSNK1G3 ATG5 SDC4 SENP1 C10orf88 PTRH2 GXYLT1 SMG8 FIP1L1 CASC3 SLC30A6 ATL3 KIF5B TMEM167A
UTP15 CLTC TRIP4 HHAT AASDHPPT ZNF644 TMEM165 RNY5 COMT ATG10 RNF11 SNRNP27 SLC38A9 IPO11 MRPL40 CSRNP2 FBXL5 WAC PLEKHA8P1 NR4A2 SNAPC5 TMEM14C PPP2CB RIOK2 OCLN
ZBED11 DHX40 ZW10 TTC1 CCNH TMX1 SPATA32 TPGS2 UBLCP1 TMEM267 HERPUD2 TMED7 RWDD2B TOR1AIP1 ZCRB1 TRAM2-AS1 MED7 SRFBP1 GTF2E2 PSMD14 ETF1 RAD51C RPAP3 EPC1 PAFAH2
TNIP1 ZNF18 SLC38A2 SRD5A3 LOC100288798 MSL1 SLC2A13 CHIC2 SLC11A2 PTTG1IP STX12 IFNAR1 G3BP1 TNPO1 ABCA11P PPHLN1 CDCA2 DNTTIP2 PAFAH1B2 PUS7L UBE2D2 POLR2J4 UBE2Q2 ARRDC3 NEDD4L
UBE2D4 CCDC126 ARF3 BABAM2 LEPROT WAC-AS1 LOC100506207 CGRRF1 UFD1 ZNF271P ERBIN SRP19 LRRC8B UTP18 DEPDC1 MTREX PLEKHA3 SLC35F2 TMX3 DGCR6L PTCD2 DR1 PFN4 SNAP29 CDC50A
KIAA1328 RIOK3 PAICS EXOC1 STAM2 AFF4 TMX2 CRKL DERL2 NFE2L3 FAM220A RPAP2 MIER1 PRKCE MTRNR2L2 PSEN1 TMEM14B NUS1 SERINC1 FAF2 GLMN HBEGF ELOA-AS1 SYTL3 ZNF267
PPIL1 NLN C5orf15 LINC00467 PCNX4 HSF2BP LRRIQ3 ZMYND12 GTF2H5 PPP2R2A MMADHC TUBD1 MIGA1 LEKR1 ZFP91 HSPA4 TBCEL MALINC1 TRIM37 THAP7-AS1 RNF4 DCBLD1 SUCO C22orf39 KCMF1
LOC257396 MISO1 TANGO2 MARVELD2 CNIH1 POLR2B ORC3 ELP2 PSMD3 CCNC BABAM2-AS1 ELP3 FBXW11 MTFR1 IGFBP3 MEIOC STX8 COXFA4L3 CDK7 RARS1 VIPAS39 LATS2 BIRC2 GTF2B WDR36
DAZAP2 C18ORF21 SIRAL1 C5orf34 CCDC90B CCDC122 UBE2B LOC440028 PPP2CA OTUD4 RRN3 PIGK TMEM182 DEXI TMEM217 LMAN2L CLDN1 ZNF624 FNIP1 COIL PRKAA1 MRPS23 KPNA5 PANX1 AIDA
SVIL LNPEP ZNF354A PAK2 CCT8 OGFRL1 C17orf58 TTC33 LEPROTL1 XRCC4 LINC02901 TRAPPC13 MAK16 PKN2 CEP57L1 TRIM59 MORC3 LOC643770 NKX3-1 ZZZ3 NDFIP2 PGGT1B ERAP1 ZPR1 MRPL33
BLOC1S5 ARK2N AAGAB CD164 LRRC59 ZNF585A PPP2R5E BNIP3L TEX14 LOC399815 ALKBH1 ULBP1 TANK BLZF1 LYPLAL1 ZDHHC18 REST KPNA4 LYSMD3 ANKRD13C-DT RPP40 TTI2 RAB28 DNAH14 ERI1
ATP6V0E1 TIPIN ZNF461 EPCIP-AS1 FNDC3B MIR4263 CDC25C C2orf69 TAF1B CRY1 BTG3 UBE2W DNAJB4 VPS33A C11orf65 KLHL22 WDR89 TTC4 XTBD1 CSNK1A1 DDIAS SMAP1 SLC12A2-DT TRUB1 EEF1AKMT3
MROH7-TTC4 SEC23IP TTC27 CYP1B1 ATG12 RANBP1 ZNF391 SYNE1 PRICKLE1 NETO2 GDPD1 TXNRD2 SPOP MED20 BBS4 RB1CC1 KDM1B PAK1IP1 PRIM2 CTPS1 ATF1 E2F6 POGLUT3 GXYLT2 KCTD11
STK4-DT LCA5L B4GALT6 GCFC2 KLF10 PANK3 ELOA RIMOC1 NUDCD2 AKAP10 PPP2R1B PHACTR2 JKAMP CHD1 ZNF845 THAP7 MARCHF7 RHCE ROCK1P1 TMEM144 SCO1 CEP135 MOCS2 CCDC32 FNBP1L
PALS2 SNX6 ISOC1 FYTTD1 BRAP THAP10 AP3B1 SLC38A1 TXNDC9 ZFR DDI2 GDE1 FAM114A2 GM2A SUPT3H GART HIVEP2 ZNF732 PPP4R2 ZCWPW2 PSMC6 CDC45 CCDC192 RNF138 SPDYA
METTL21A FGF11 ZC3H12C KIF2A PRKAG1 GRPEL1 ZEB1-AS1 TGFB2 TM2D2 CCDC186 ANKAR ATP6V1D FCHO2 MAPK6 DRC10 ARF4 ZNF567 FOXO3B KDM4D POLR2C MRPL10 H2BC4 LIMA1 LOC100507395 TMEM245
EME1 SDHAF2 SCYL2 MAP3K8 RNFT1 POFUT3 PSMD12 RTL10 RNF14 RO60 VPS37A ASNSD1 KCTD9 SPATS2 AKIRIN1 TTLL9 GOLGA7 BCL10 WDR41 C5orf22 GTF2H2C MED24 RAG1 LITAF GADD45A
TUBA1C NADK2 LRRC40 PSTK CC2D2A DNAJC25 ADPRM KPNA2 MED15 DUSP11 FAM217B TLCD4-RWDD3 ARL6IP6 NEMP2 ZNF74 RNF130 HMGN2P46 MCPH1 DCLRE1A SRSF8 NUDCD1 ZC2HC1C ARID2 C7orf25 SERBP1
ZNF595 SLC35B3 CDC42 FER FBXO22-AS1 FBXO22 AGO3 C5orf24 NOL10 ACOT13 ANAPC10 GPR137C PSMA4 ATF3 ARSB NRDC TAF12 YPEL5 BCAP29 GET1 MSL3B GFM2 KPNA3 ZFAND2A AP3S1 TAF1A-AS1
GINM1 STRN3 GNB1L UBTD2 TVP23B PHC1 BCAP31 NECAP2 PWP1 GPN1 LZIC DNAJC16 POLR1F FPGT SNX2 SPAG9 IFTAP XPO5 LYPLA1 SDE2 BRF2 CDC73 ZNF286A LOC401068 ZNF140
AKAP3 DSG2 MTRNR2L8 BBS9 AIRIM APPBP2 SUGCT CNEP1R1 C8orf58 YIPF5 CTBS TAF7 AGFG1 NUP35 FTCDNL1 SLC26A2 RSPH3 CPSF2 TMTC3 EXOC5 PIGH DUSP5 METTL22 LOC100507460 FNTA
MAP3K2 EEF1E1-BLOC1S5 KCTD18 FBXO30 BLOC1S4 CEBPZ ATG101 MIR9-3HG STAG3 POLR2D CCDC59 LCORL MED28 THAP1 MTHFD1L ARCN1 OSBPL9 RWDD3 ZMPSTE24 PSMA6 NFKBIE ASB8 MRPL32 MIR3658 CDIPTOSP
TEKT4P2 GNA13 ATP6V1E1 ZNF28 LACTB PI4KA UTP25 PIGG DPY19L4 DNAJC28 CFLAR-AS1 MESD SLC30A4 UMAD1 PDCD2L PPP4R3B DCP2 ZC3H7A RAD17 GULP1 LOC100506860 TMEM170A LMBRD2 DTD2 ORMDL3
NOA1 DHX32 CASP4 XRCC5 TBC1D32 DNAJB9 SBF2-AS1 IMPACT NOPCHAP1 MRFAP1 GPATCH2L LIPH BAG4 SCD5 TMBIM6 TMEM161B TMEM50B HMOX1 ATG4C LOC100505564 LIMS1 MCFD2 RP9 NGRN TRMT61B
TRAPPC8 POLR3G BRIX1 TRIP12 CCNT1 ARHGAP12 PARD6B CHEK1 RBMS1 IFT56 ETS1 USP12 NT5DC1 EMC1 OSMR CLP1 NAA30 BLTP3A URB1-DT TIGD2 HARBI1 USP25 RPF2 DPH3 CRK
ZNF800 MKLN1-AS PPP4R4 PTPN9 KLF11 ZCCHC10 SPAST RNF169 SLC5A3 VTA1 TMEM41A RPL13AP20 HECTD2 DNAJB14 CEP120 PDE8A SYDE2 FASTKD2 HARS2 BTBD8 VPS35 ALG8 PSMA2 TLCD4 FAM151B
ZNF260 CHRNB1 DHRS7B NCBP2 ZNF146 PSMB2 POC5 ZNF404 EFCAB14-AS1 NOCT AFG1L FAM169A RNF216P1 NFU1 KCTD20 CLTCL1 ELOVL5 YRDC USP32 LOC100507250 IL6ST GPBP1 MEIOB ZFYVE16 PPTC7
RNF2 GOLPH3 FBXO36 ZNF235 CDC23 UBE2Z CIAPIN1 DPP8 LINC00938 PRXL2C FEM1C STIL DNAJA2 ZNF702P MTO1 HMMR CMTR2 LOC100287015 C15orf40 LOC100506314 NHLRC2 RBM27 SLC30A7 LOC283887 HMGN4
ZCWPW1 CHORDC1 DPY30 C1GALT1 TMEM106C NAA25 SS18 ZNF721 ZFP69B SLC30A1 UBA2 ANKRD13C SNIP1 PCBD2 YIPF1 ZNF438 SUPT4H1 TXNDC12 OGFOD1 MRPS17 FDXACB1 SARAF PPIC MAP1LC3B SUMO1
C18orf32 PTP4A2 CCT6A DLGAP1-AS2 ZDHHC5 UGCG MPZL3 COMMD10 PPP3R1 PWWP2A VCPIP1 MIER3 NUP153 ZNF571 TVP23A SCAMP1-AS1 LRRC8D AMMECR1L STYXL1 TAB2 CCDC181 ULK2 GNG10 MPP7 EFR3A
MRPL39 PPP1R2 STARD3 SFMBT1 C16orf46 MED13 SBDS PSMG1 RHBDD1 UAP1 E2F5 LINC03124 TMEM106A LOC100287896 OSER1-DT MTMR9 TMEM123 RAB8B HACD3 DUSP19 GDF9 HCG11 PTGDR2 LIPT1 FTO-IT1
LIN52 RBKS OSGIN2 DIABLO ZNF468 BDNF-AS HSPA4L DNAJC10 ADAM17 THAP6 DNM3 TRIM36 ABRAXAS2 TADA2B MED17 POLR3D RNF5P1 CPEB4 COX14 ARMC1 NUDT12 TUFT1 LLPH SMURF2 SLC4A1AP
LOC100505991 LOC100507507 C3orf52 PHTF2 KASH5 SLC30A5 SC5D TMEM106B ZNF566 GAN PSMD1 TAPT1 MTMR6 TTC9C TAF11 GALNT1 SMCR8 IGF2BP3 KBTBD3 CWC27 IDH1-AS1 GNL2 GATM ZCCHC9 TAPT1-AS1
BTBD1 REXO2 PJA2 FPGT-TNNI3K CLN5 TAGLN GPN3 DNAJC21 EI24 NUP37 LAP3 SLC39A14 AMFR GNG12 TFCP2 DGCR6 DCTN2 LOC646778 RNR2 SLC35B1 HSP90AB3P EEF1AKMT2 ZNRF2 MRPS30 KIF21A
BDNF TAS2R19 MTRNR2L1 ZMYM4 VIRMA PAQR7 SSR1 MAPK1IP1L PPP1R2B ARSK SMC1B ATPSCKMT SREK1IP1 MB21D2 SBNO1 PCDHB9 NEK3 SHOC2 N4BP1 KIAA1191 SEC24A IQUB SYS1 COMMD1 ARL15
TMED7-TICAM2 TMEM191A YIPF4 ABCA17P NCKAP1 NUP210L CKMT2-AS1 C17orf107 VKORC1L1 PARP8 IPMK DENR USP1 ZFAND4 ERO1A COX10 COA8 ALKBH8 MTF2 STX17-AS1 SCOC ZNF420 DBIL5P LOC100506354 RCAN1
RACGAP1 KAT7 RPE TMEM35B SLC36A4 TSPYL1 MIOS AZI2 IFNGR2 CLPTM1L ACVR1B ZMAT2 LITATS1 EIF5 VEZT TIRAP PRPSAP2 NPAT CCN1 EZR DDIT3 SNX13 RMND1 FBXO28 ZNHIT6
CREBRF CUL5 KANSL1-AS1 SNX16 MED19 STX18 TRMT5 KLHL35 ZNF674 SPRING1 GNPDA2 MED8 VTI1A TMEM60 PSME4 UBE4A PLEKHB2 CLDN12 MBLAC2 ZNF622 STX3 FABP3 CRPPA EID2 HDIP1
ZNF805 SLC49A4 MEX3C RICTOR ATF6 DYNC1I2 UBXN2A ARL5A TUBE1 RGS20 SH3BGR CDK17 LPCAT2 MED31 SLC25A51 MTHFS SLC25A33 BNIP1 OXTR SLC10A3 SLC48A1 XPR1 BCL2L13 MT2A PIGP
HELB DTWD2 GTF3C3 JAK1 YWHAB RND3 ANGPTL4 DUOX1 PFDN4 IRAK2 MISFA FAM53A UBE2G1 TRIAP1 SLC2A3 PELO ST20-MTHFS GPR180 IRAK4 ATMIN SKIL EFCAB13 EBAG9 MICA DONSON
CDC7 CETN3 GRPEL2 IQCH ZRANB1 SLA2 MED6 LOC100268168 MAP2K4 ZBED8 NEDD1 MRAP RAB23 CCDC112 ACKR2 ANKRD40 PLD6 PEX2 PALS1 WEE2-AS1 CLCN3 SFXN1 ENC1 SNX11 FBXL4
ALPK3 MRPS6 ITCH CCDC175 CYP27B1 EIF2S1 USP4 HSPA2 ZDHHC4 DAD1 MMGT1 USP3-AS1 GARS1 NSA2 RLF CASC2 TMEM126A VESTAR RPA2 CCDC127 RNF146 DPAGT1 CWF19L2 CBFB TIPRL
CWC15 DNAJC25-GNG10 TRIM39 GMFB CCDC82 NUAK1 DCAF17 TUBA1B NFKBIA RIPK1 SAR1B IL10RB METTL5 IL23A ELOVL7 ZNF442 GPATCH3 HMG20A TMEM216 TAX1BP1 TM2D3 LSM1 PEX3 VAMP3 TNFRSF10B
DDX10 NUP88 TLCD5 SAYSD1 CCDC25 UBXN8 UBE2E2 LOC100652758 SENP5 ZNF233 ZNF24 FOXN2 TXNDC11 PTGES3 SRBD1 SEPTIN7 MRPL42 ZNF565 BCCIP SENP8 RYBP FKBPL COPS3 EVI5 CD2AP
GIN1 PMAIP1 PRCP IER3 ZBTB10 TARS1 MIR4315-1 SNORD18B GID4 ADAM9 RRP15 QKI SLC41A2 PRORP MPLKIP STARD7-AS1 ZNF484 NDUFAF2 NEMP1 SNAPC1 TCEANC2 USP45 USP2-AS1 ZSWIM7 GOLT1B
TRMT1L PPP3CC PIP4K2C NRBF2 STXBP4 LOC341056 CUL3 RNF7 ORC2 CD83 LOC100506804 MRPS33 LOC100132240 C14orf119 GYG1 HPSE NOL7 PRSS23 ZNF596 SDCBP2-AS1 AMIGO2 CAMSAP2 CTNS SCAF11 RAB6A
FAM184A MBTPS2 PRDM4 KIAA0319 KIAA0586 SEC11A CCNB3 CD302 CCDC15 STOX1 PICALM TBR1 CHMP7 CLEC16A ARRDC3-AS1 KPNB1 SMAGP PDP1 ELK4 SLF1 SYCP2 PPP1CB AMN1 FAM229B ZNF268
WDR12 CNOT7 RFESD JCAD RANBP9 YTHDF1 CCNJL NFE2L2 UIMC1 MAPK8 RAB11FIP2 MT-TR POLK PEX13 SYCE2 MRPL45P2 UGP2 SDHD MIB1 SIAH1 FAM177A1 SYPL1 E2F3 SUSD1 EAPP
DCPH1 TOMM20L SMIM30 SHBG KLHDC10 LARP6 NAT1 MAP3K20-AS1 NDUFA12 LOC100507554 PUS3 INPP5F YPEL2 SGTB LOC100130746 RAD1 AGPAT5 NBEAL1 FKBP14 CDV3 G2E3 ZFP91-CNTF RTCA ZNF410 KATNA1
PAQR3 TIMM22 CCDC47 ZNF23 SLC37A3 TOB2P1 RNF170 ZDHHC2 ZNF695 YAE1 MRPS10 DUSP1 SPPL3 DCTN4 VRK2 ZNF383 SUMO3 NFIL3 MT1X MAP2K1 BPHL C12orf60 TMEM38B FBXO42 UBL4A
RRAGC ACVR1 VDAC3 DHDDS MIR2110 USP18 HEMK2 MIEN1 ATL2 TBC1D22B ITSN1 KRCC1 ERI2 DSE LAPTM4A ZSWIM6 GUCY2C SERAC1 EEF1E1 KCTD21-AS1 CCN2 CASTOR3P FAM24B-CUZD1 CDC14A SELENOF
PAPOLG PSMC2 OSBP CSNK2A2 NDEL1 KANSL2 BOD1 PSENEN BTF3 ERCC4 FRMD6 TMEM220 SOAT1 EIF1B-AS1 NEDD4 FBXO16 ASB7 SLC39A6 CDC40 PIK3CA UBL7-DT PLAU RYR1 MACIR LOC100506753
SENP3-EIF4A1 CCSER2 PLD1 SERTAD2 PGM2L1 CLNS1A LRRC70 CPEB2 PIGL TOR1AIP2 SESN2 RSPH4A TYW5 HEXB RTN3 EIF2S2 NACA4P RNF145 RLIG1 VPS36 IGF2BP1 SUGT1 FGD6 EIF4EBP3 NTN1
FAM204A DMXL1 ATE1 DPH6 MEAF6 CFAP418 LRIF1 LOH12CR2 ZBTB35 SF3A3 MMD MX2 COQ5 CFAP20 SLC35D1 YTHDF3 FXR2 PLPP1 CDC42SE2 USP43 HDAC9 CAMLG DYRK1A ZNF184 C3orf38
EID3 DDHD2 KIF1B DPH5 RAPGEF6 MIMS1 SPCS3 MRFAP1L1 H2BC8 MTMR2 MATR3 ZNF701 EIF4A1 POC1B TSLIG2 RAB3GAP1 TRAPPC3 SOX15 GTF2A1 RBM48 DHX36 BFSP1 DCAF13 DCUN1D1 CABYR
LOC100506674 LOC100506083 ATP23 SGPP1 LUZP6 MTPN EPM2A MRPL27 CYCS ARHGAP42 F2RL1 ENDOD1 TBCA RPL10 LEPR PROS1 RRP36 TMEM181 MRPL50 PINX1 HAUS3 CXADR INTS14 NIFK-AS1 TRAPPC2B
PSMC4 LDAF1 ZNF165 TSPOAP1-AS1 RHPN1-AS1 ABL2 RUMY1 CCT4 DESI2 MAP3K20 IFT46 BFAR LOC100506071 LRRC28 NUBP1 SRR MAPK9 HOMEZ TACC1 FAHD1 EFL1 NBN DEPDC4 LARS1 EXOC3-AS1
GEMIN5 TMEM59 MTCP1 PIH1D2 H2BC5 SP4 CFAP68 MRGBP FAM3A ZNF254 SGPL1 VWA5A ZNF593 TAMM41 CDC37L1 MARS1 NDUFAF4 SOCS4 TMEM64 TFRC SPPL2A CLGN NPM1 RANBP17 HS2ST1
CMC4 ODC1 C10orf55 UBR1 ALPK1 POLR2M RAD50 ZNF283 DNAJB7 MAIP1 DGKE MORF4L1 ATP6V1E2 ICMT-DT AIMP2 SRXN1 SPA17 WNT4 SLC35D2 CHIC1 ZFYVE9 IMPA1 LSM11 G3BP2 TMEM179B
MOB1B FBXO45 TNFRSF10D TMEM116 MRPL42P5 RPL26L1 RAB9A RAB10 SKA2 ZNF281 CAB39 CENPL LYAR ACTR2 LOC100130691 NKIRAS1 LOC100288181 GEMIN2 COX7A2L PSD3 CLIP4 BPGM SH3GLB1 EIF1AD NCF2
CCZ1 LOC727896 AMZ2 CRIPT GPATCH2 NOMO3 C18orf54 NME1-NME2 PGBD1 KIF9-AS1 HINT1 LINC00662 OTULIN ZBTB1 PMS2 ITGB1 LINC01128 RARS2 NFE2L1 UTP11 KLHL27 BACH2 SPAG1 PLAA ARIH1
MIS12 PEX7 WLS UCHL5 PPM1D TMEM138 KLHL7 RNF5 ZWILCH KDELR2 C1orf74 MAP3K7 SLC35F5 CERT1 UBE2J1 LTN1 TIMM9 GRAMD2A ABHD13 GTF3C6 UFM1 ORC5 ANAPC13 PRKAR1A RAB33B
LCTL NME7 NECAP1 WRN FCF1 HAT1 TBX21 PIGN LOC100129361 HSPA9 FLJ41757 SLC36A1 ZNF607 GABPA ZNF599 ZNF670-ZNF695 CCDC148 PPCS RDX ZNF680 LOC100288846 TIGD6 DCUN1D3 TNKS PHF20
CANX ACAP2 ECHDC1 FOXN3-AS1 LRRC74BNL NIF3L1 PRELID2 NDFIP1 DAP3 MFGE8 BLTP3B MAN2A1

Gene list: NCI-H1693
disease: adenocarcinoma; non-small cell lung cancer (lung primary) (Cell Line Ontology, CLO_0008012)
